Organism: Xenopus laevis
Source: Gene Ontology annotations
Aspect: molecular function
Evidence codes: IEA electronic annotation

Genes annotated directly (3):
- wfs1.L (Wolfram syndrome 1 (wolframin) L homeolog): enables, IEA
- dnajc10.L (DnaJ heat shock protein family (Hsp40) member C10 L homeolog): enables, IEA
- dnajc10.S (DnaJ heat shock protein family (Hsp40) member C10 S homeolog): enables, IEA

GO term: ATPase binding
Binding to an ATPase, any enzyme that catalyzes the hydrolysis of ATP.
Identifier: GO:0051117
Parent terms: is a enzyme binding
